Organism: Homo sapiens
Source: Harmonizome dataset MotifMap Predicted Transcription Factor Targets
Set type: transcription factor
Association: target gene-transcription factor associations predicted using known transcription factor binding site motifs
Measurement: association by computational motif search

Genes (27):
ATG16L2 BNIP3L CHAC1 CLSTN2 DST EIF1 ETNK1 FOXD3 FOXP2 HHEX HOXD11 LCLAT1 LTBP1 MAP1LC3A MED29 MYRF-AS1 OBSCN PAX6-AS1 PHACTR3 RAB7A RB1 RCN1 SLC25A36 TRIB1 WNT10A
YJU2B ZC3H12C

Set: ATF4
activating transcription factor 4. This gene encodes a transcription factor that was originally identified as a widely expressed mammalian DNA binding protein that could bind a tax-responsive enhancer element in the LTR of HTLV-1. The encoded protein was also isolated and characterized as the cAMP-response element binding protein 2 (CREB-2). The protein encoded by this gene belongs to a family of DNA-binding proteins that includes the AP-1 family of transcription factors, cAMP-response element binding proteins (CREBs) and CREB-like proteins. These transcription factors share a leucine zipper region that is involved in protein-protein interactions, located C-terminal to a stretch of basic amino acids that functions as a DNA binding domain. Two alternative transcripts encoding the same protein have been described. Two pseudogenes are located on the X chromosome at q28 in a region containing a large inverted duplication. [provided by RefSeq, Sep 2011] (NCBI Entrez Gene Database, 468)
